Phenotype: decreased cellular sensitivity to ionizing radiation induced cell death
Species: Mus musculus
Database: Mouse Genome Informatics, Mammalian Phenotype annotations of single-gene genotypes
Description: decreased incidence of cell death following exposure to ionizing radiation
Identifier: MP:0004228
Synonyms: decreased cellular susceptibility to ionizing radiation; increased cellular resistance to ionizing radiation; reduced cellular sensitivity to ionizing radiation
Parent terms: is a decreased sensitivity to induced cell death; is a decreased cellular response to radiation
Child terms with annotated genes: decreased cellular sensitivity to gamma-irradiation (19); decreased cellular sensitivity to X-ray irradiation (2)

Genes whose perturbation gives this phenotype (9):
- Atm (ataxia telangiectasia mutated): Atm<tm1Pmc>/Atm<tm1Pmc> PMID:9582124
- Chek2 (checkpoint kinase 2): Chek2<tm1Nmt>/Chek2<tm1Nmt> PMID:12356735; Chek2<tm1Mak>/Chek2<tm1Mak> PMID:12097646
- Ddb2 (damage specific DNA binding protein 2): Ddb2<tm1Linn>/Ddb2<tm1Linn> PMID:14769931
- Ip6k2 (inositol hexaphosphate kinase 2): Ip6k2<tm1.1Snyd>/Ip6k2<tm1.1Snyd> PMID:24657168
- Mdm2 (MDM2 proto-oncogene): Mdm2<tm3.1Glo>/Mdm2<tm3.1Glo> PMID:20832750
- Mre11a (MRE11A homolog A, double strand break repair nuclease): Mre11a<tm1Jpt>/Mre11a<tm1Jpt> PMID:19171781
- Nbn (nibrin): Nbn<tm2.1Jpt>/Nbn<tm2.1Jpt> PMID:17429352; Nbn<tm3Jpt>/Nbn<tm3Jpt> PMID:19171781
- Trp53 (transformation related protein 53): Trp53<tm1Brd>/Trp53<tm1Brd> PMID:17332334; Trp53<tm1Xu>/Trp53<tm1Xu> PMID:12909629; Trp53<tm1Snj>/Trp53<tm1Snj> PMID:14729946; 4 more
- Trp63 (transformation related protein 63): Trp63<tm2Fmc>/Trp63<tm2Fmc> PMID:17122775

Further genes annotated to more specific terms (18):
Tnfrsf10b, Mdm4, Cycs, Bbc3, Dino, Per2, Ptpn6, Perp, Rad51d, Hells, Pmaip1, Casp9, Gpx1, H1f2, Cul9, Stk38, Hint1, Map2k6
